# GO0055074 calcium ion homeostasis

Organism: Homo sapiens
Source: miEAA, miRWalk GO mature

microRNAs (31):
hsa-let-7b-5p, hsa-miR-1-3p, hsa-miR-103a-3p, hsa-miR-106a-5p, hsa-miR-106b-5p, hsa-miR-1226-3p, hsa-miR-124-3p, hsa-miR-153-3p, hsa-miR-155-5p, hsa-miR-16-5p, hsa-miR-17-5p, hsa-miR-192-5p, hsa-miR-193b-3p, hsa-miR-196a-5p, hsa-miR-199a-5p, hsa-miR-19b-1-5p, hsa-miR-200b-3p, hsa-miR-20a-5p, hsa-miR-21-5p, hsa-miR-215-5p, hsa-miR-222-3p, hsa-miR-26b-5p, hsa-miR-31-5p, hsa-miR-335-5p, hsa-miR-34b-5p,
hsa-miR-34c-5p, hsa-miR-424-5p, hsa-miR-484, hsa-miR-500a-3p, hsa-miR-7-5p, hsa-miR-93-5p
